# Purkinje cell

Organism: Danio rerio
Source: FishEnrichr library Phenotype GeneRIF Predicted zscore
Set type: genes predicted for the term from their co-expression with genes already linked to it

Genes (78):
tmod4, col1a1a, frem3, itgb1a, evx2, chrnd, smyd1a, fras1, sox9a, hoxb4a, ptch2, tnnt3a, sema3aa, lama5, nrarpb, tnni2a.4, fbn3, boc, col18a1a, shox, tfap2a, col1a1b, cav3, thbs4b, col12a1b,
col2a1a, slc6a5, robo2, rapsn, mef2ca, smyhc1, vwa2, prtgb, col4a6, col11a2, itga8, isl2a, gatm, flot2a, lrp5, dpysl3, fgfr2, smyd1b, and1, atp1a2a, lgr4, tnnt2c, igf2bp1, atp1a1a.2, znf503,
scn8aa, pou3f2b, mylpfa, nr2f2, wnt11, meis1b, ntn2, slit3, actn3a, gja2, notch3, bhlha9, nr2f1a, pcdh17, stac3, cdon, itgav, col4a5, myhz2, gli2a, egfl6, ngs, gli1, meis3, epha4a,
frem2a, hmcn2, gli2b
